esophagus anlage
Drosophila melanogaster, Alliance of Genome Resources curated wild-type expression

A(n) anlage that develops into some esophagus primordium.

Identifier: FBbt:00018001
Synonyms: oesophagus anlage
Parent terms: is a developing embryonic structure; is a anlage; part of foregut anlage

Genes expressed here (4):
- bab2 (bric a brac 2): (embryonic stage 8, RNA in situ); (embryonic stage 7, RNA in situ)
- dpp (decapentaplegic): (embryonic stage 11, RNA in situ) PMID:15385159; (embryonic stage 10, RNA in situ) PMID:15385159
- fkh (fork head): (embryonic stage 6, RNA in situ) PMID:15385159; (embryonic stage 7, RNA in situ) PMID:15385159
- Poxm (Pox meso): (embryonic stage 10, immunohistochemistry) PMID:17942482
